Cell line expression cluster 60: Prostate cancer - Unknown function
Homo sapiens, Human Protein Atlas

Genes (145):
AADAT, ACACA, ACER1, ACP3, ACP4, ACTL10, ADAM7, AIDA, ALDH6A1, AMD1, ANKRD29, ANKRD66, AR, ARFGEF3, ARG2, ARHGAP6, BBS4, CBR4, CCDC74B, CDK19, CDYL2, CEACAM20, CFAP69, CHPT1, CHRNA2,
CKB, CLGN, CWH43, CYP4F8, DAPL1, DBT, DEFB132, DHRS7, EFCAB12, ETV1, FAM151B, FBXL17, FBXL22, FOXA1, FOXD4, GHRHR, GLYATL1, GNMT, GPR149, GPR158, GRK1, GTF2H2, GTF2H2C, GUCY1A1, HERC3,
HOMER2, HOXB13, HPN, HRNR, IGHV3-38, KCNRG, KLK2, KLK3, KLK4, LENEP, LMAN1L, LRRC26, LUZP2, MAP9, MCCC2, MESP1, MMP27, MPC2, MSMB, MTARC1, MYRIP, NAAA, NCAM2, NETO1, NKX3-1,
OR2Y1, PDE9A, PEBP4, PEX10, PEX11G, PLA2G7, PLEKHH1, PPFIA2, PPP3CA, PRAC1, PRAC2, PRKD1, PRUNE2, PRY2, RAB6C, RAB6D, RAMP1, RASSF3, RDH11, RFPL2, RLN1, RWDD2A, SECISBP2L, SERF1A, SIM2,
SLC17A4, SLC22A10, SLC22A23, SLC30A4, SMIM47, SORD, SPECC1L, SPON2, STEAP1, STEAP2, SYCE3, SYNE4, TARP, TAS2R43, TCEA3, TM7SF2, TMEFF2, TMEM210, TMEM45B, TMPRSS2, TPD52, TRGC1, TRGV11, TRGV9, TRIM49D1,
TRIM49D2, TRPV6, TTC6, TUBA3D, UGT2B11, UGT2B15, UGT2B28, USP43, USP54, USP9Y, VSTM5, ZBTB10, ZBTB45, ZMYND12, ZNF350, ZNF577, ZNF613, ZNF615, ZNF649, ZNG1A
